Kahrizi syndrome
Homo sapiens, Alliance of Genome Resources disease annotations

A syndrome that is characterized by mental retardation, cataracts, coloboma, kyphosis, and coarse facial features and has material basis in mutation in the SRD5A3 gene.

Identifier: DOID:0050807
Synonyms: intellectual disability-cataract-coloboma-kyphosis syndrome; intellectual disability, Kahrizi type; KHRZ; mental retardation, cataract, coloboma, and kyphosis, autosomal recessive
Parent terms: is a autosomal recessive disease; is a intellectual disability; is a coloboma; is a syndrome; is a kyphosis; is a cataract; is a Facies
Evidence codes: IAGP association of genotype and phenotype

Associated genes (1):
- SRD5A3 (steroid 5 alpha-reductase 3): implicated, IAGP
